# Terminally differentiated effector memory T cell, Peritoneal fluid

Organism: Homo sapiens
Source: CellMarker 2.0
Tissue: Peritoneal fluid
Condition: normal

Marker genes (2):
- CD45RA: experiment (PMID 31907005)
- TEMRA: experiment (PMID 31907005)

Papers: Mass cytometry analysis reveals a distinct immune environment in peritoneal fluid in endometriosis: a characterisation study. BMC medicine 2020 (PMID 31907005)
